# T cell, Undefined, Melanoma

Organism: Homo sapiens
Source: CellMarker 2.0
Tissue: Undefined
Condition: Melanoma

Marker genes (10):
- CD3G (CD3 gamma subunit of T-cell receptor complex): experiment (PMID 33575475)
- CD3D (CD3 delta subunit of T-cell receptor complex): experiment (PMID 33575475, 35108529)
- CD8B (CD8 subunit beta): experiment (PMID 33613870)
- CD8A (CD8 subunit alpha): reported as CD8; experiment (PMID 2196350, 30753825, 33504554, 33613870)
- GZMK (granzyme K): experiment (PMID 33613870)
- CD3E (CD3 epsilon subunit of T-cell receptor complex): experiment (PMID 33575475, 35108529)
- CD4 (CD4 molecule): experiment (PMID 2196350, 33504554, 33613870)
- IL7R (interleukin 7 receptor): experiment (PMID 33613870)
- CD3: experiment (PMID 2196350, 33033253, 33504554)
- CD2 (CD2 molecule): experiment (PMID 35108529)

Cell Ontology: CL:0000084
Papers: Natural killer cells in cutaneous malignant melanoma. The Journal of pathology 1990 (PMID 2196350) | Distinct Immune Cell Populations Define Response to Anti-PD-1 Monotherapy and Anti-PD-1/Anti-CTLA-4 Combined Therapy. Cancer cell 2019 (PMID 30753825) | A gene expression signature of TREM2 hi macrophages and γδ T cells predicts immunotherapy response. Nature communications 2020 (PMID 33033253) | Biomarker Discovery in Patients with Immunotherapy-Treated Melanoma with Imaging Mass Cytometry. Clinical cancer research : an official journal of the American Association for 2021 (PMID 33504554) | Single-cell RNA-sequencing analyses identify heterogeneity of CD8+ T cell subpopulations and novel therapy targets in melanoma. Molecular therapy oncolytics 2021 (PMID 33575475) | Wide and deep learning for automatic cell type identification. Computational and structural biotechnology journal 2021 (PMID 33613870) | PD-1 blockade therapy promotes infiltration of tumor-attacking exhausted T cell clonotypes. Cell reports 2022 (PMID 35108529)
